# age related macular degeneration

Organism: Danio rerio
Source: Alliance of Genome Resources disease annotations
Evidence codes: IEA electronic annotation

A degeneration of macula and posterior pole that is characterized by a loss of vision in the center of the visual field (the macula) resulting from damage to the retina and resulting in blurring of the sharp central vision.

Associated genes (9):
- ppargc1a (peroxisome proliferator-activated receptor gamma, coactivator 1 alpha): implicated via orthology, IEA based on Ppargc1a (Mmu)
- im:7151449 (im:7151449): implicated via orthology, IEA based on Cd46 (Mmu)
- ccr11.1 (chemokine (C-C motif) receptor 11.1): implicated via orthology, IEA based on Ccr2 (Mmu)
- ccr2 (C-C motif chemokine receptor 2): implicated via orthology, IEA based on Ccr2 (Mmu)
- htra1b (HtrA serine peptidase 1b): implicated via orthology, IEA based on HTRA1 (Hsa)
- ccl38.1 (chemokine (C-C motif) ligand 38, duplicate 1): implicated via orthology, IEA based on Ccl2 (Mmu)
- ccl38.6 (chemokine (C-C motif) ligand 38, duplicate 6): implicated via orthology, IEA based on Ccl2 (Mmu)
- htra1a (HtrA serine peptidase 1a): implicated via orthology, IEA based on HTRA1 (Hsa)
- fbln5 (fibulin 5): implicated via orthology, IEA based on FBLN5 (Hsa)

Further genes annotated to more specific terms (37):
abca4a abca4b apoba apobb.1 apobb.2 apoea apoeb bfb c3a.1 c3a.2 c3a.3 c3a.4 c3a.6 c3b.1 c3b.2 c9 cfb cfbl cfh cfhl1 cfhl2 cfhl5 cfi cryba1a cryba1b
cst3 elovl4a elovl4b ercc6 hmcn1 prom1a prom1b rdh8a rdh8b rx1 rx2 vldlr

Identifier: DOID:10871
Synonyms: age related maculopathies; age related maculopathy; senile macular degeneration; senile macular retinal degeneration
Parent terms: is a autosomal dominant disease; is a degeneration of macula and posterior pole
Child terms with annotated genes: Stargardt disease (8); age related macular degeneration 1 (11); age related macular degeneration 2 (2); age related macular degeneration 4 (3); age related macular degeneration 6 (2); age related macular degeneration 7 (12); age related macular degeneration 9 (7); age related macular degeneration 11 (1); age related macular degeneration 12 (1); age related macular degeneration 13 (1); age related macular degeneration 14 (3); age related macular degeneration 15 (1); age related macular degeneration 5 (1)
